Alagille syndrome
Homo sapiens, Enrichr library Jensen DISEASES

Set type: genes associated with a disease
Resource: http://diseases.jensenlab.org/

Genes (13):
- DLL3 (delta like canonical Notch ligand 3)
- HEY2 (hes related family bHLH transcription factor with YRPW motif 2)
- MESP2 (mesoderm posterior bHLH transcription factor 2)
- MFNG (MFNG O-fucosylpeptide 3-beta-N-acetylglucosaminyltransferase)
- NOTCH2 (notch receptor 2)
- PLCB4 (phospholipase C beta 4)
- RBPJ (recombination signal binding protein for immunoglobulin kappa J region)
- RFNG (RFNG O-fucosylpeptide 3-beta-N-acetylglucosaminyltransferase)
- SRRT (serrate, RNA effector molecule)
- ZBTB35 (zinc finger and BTB domain containing 35)
- ZNF132 (zinc finger protein 132)
- ZNF133 (zinc finger protein 133)
- ZNF138 (zinc finger protein 138)
